GRHL3 (grainyhead like transcription factor 3)
Homo sapiens, ChEA3 tissue library, hematopoietic

Content: genes co-expressed with the factor in samples of this tissue

Co-expressed genes (300):
AC006026.12, OR2D3, RP11-325K19.3, NHLRC1, TACR1, CYP2A6, GOLGA2P2Y, MAL2, VN1R107P, LEFTY2, PAPSS2, PCP4, ITGB7, AC093063.2, IGLV3-7, BHLHA15, UBE2QL1, RP11-407A16.1, UGT2B17, ARHGAP40, PERP, TXNDC5, IGLC1, DPRXP1, NLRP7,
XPOTP1, RP4-668E10.2, DSP, SCNN1B, COL4A6, CDS1, RP5-901A4.4, PCDH1, GRB7, RP11-757F18.3, TFAP2A, SDC1, CHCHD4P5, IGLV2-14, RAB25, SEPTIN10, KRT16P2, LHX8, RP11-787P24.2, EPHA2, SALL1, NKX1-2, EVX1, SLCO2A1, ERN1,
DIO3, GPR37, SHISA6, PODXL, OR7E101P, SOX17, KRT16P1, MYL7, KRT19, LYPD6, FBN2, IRS4, GLI3, GJB2, PRTG, FBXL7, KRT16P3, CLDN6, IGLV2-11, OR10A4, ZBTB38, TREX2, FLRT3, NTS, RP11-216N14.7,
SFRP2, NLRP3P1, SEC14L2, SP6, SPRY4, SP5, SPINK14, MATN3, LIN28A, TENM3, OR5H5P, PHB1P21, BEND3P3, ISCA1P4, SAA2-SAA4, ZIC3, FBXO2, ADGRF4, ANXA8, KIAA1217, IGLL5, RPRM, GJA1, KRT8, NDUFA5P3,
FTH1P2, PKP2, DAB2IP, DISP3, ITGB4, KRT6A, LHX1, HCN4, KRT5, KRT7, LAMA3, ABCA11P, MSX2, KRT17, NES, CTXN2, WSCD1, APLNR, KRT6B, KRT14, RP11-529J17.3, LRRN1, HEY2, C1orf116, LAMB3,
PKP1, CLDN1, BAMBI, SAA1, JCHAIN, COL11A1, S100A14, BMP4, LAMC2, MAGEA1, CFAP43, SFN, TNS4, DLX2, LCE3D, HAND1, RP11-40A7.2, SNAI2, S100A2, SLC8A2, GJB3, PSAT1, ITLN2, SERPINB5, OR5B12,
BEND3P1, TBXT, ARHGEF16, COL17A1, PTHLH, TRIM29, LY6D, MAGEB18, RSPO4, GTF2A1, ELOVL4, ITGB6, IL1A, SLC7A5, GLDC, CXXC4, EGFR, AQP3, SOX9, SGMS1, GATA6, PCP4L1, SEC24C, MFSD2B, ACE3P,
NFE2L1, KRTAP23-1, RP11-154D9.1, RP1-172I22.1, OR5AC1, LRRC30, OR1P1, RP11-96J15.1, RP11-521P1.1, OR4A19P, SLC20A1P2, ANO4, CKMT1A, FREM2, OR5H3P, KRTAP11-1, OR10H4, SNHG33, CTD-2151A2.2, KRT18, RP11-417J1.3, CHAC1, RP11-460B17.1, ANP32BP2, CBLC,
CTD-2515C13.1, SERPINB3, RP11-228G3.1, FAM166AP2, DAG1, PEG10, KRTAP24-1, ALDH1A3, OR2E1P, TMEM167A, HOXD12, PNLIPRP3, PMEPA1, NLGN4X, FTH1P15, UGT2B29P, CTD-2183H9.7, CKMT1B, FGFBP1, FCF1P5, WLS, PRSS3P5, BMP2, ISM1, RBMY2NP,
OR4A8, AC011999.1, SOAT2, FAT2, RP11-84O12.3, TACSTD2, RP5-1055C14.6, SDHCP1, GALNS, RP13-644M16.3, RP11-19P22.2, RAET1L, MAGEB17, SEMA3F, RBPMS2, OR4K5, GCK, ROBO1, OR51B8P, THEMIS, COL26A1, RNF138P2, CYP26A1, OTUD5, PITX2,
CREB3L2, TEAD2, SCD, CCKBR, RP11-32B5.4, MYOD1, CAMSAP3, RP11-509P12.1, TEAD1, CAMSAP2, LRIG3, XXBAC-B476C20.11, SPRR1B, ACTC1, CTD-2007F2.1, CDH3, H3-4, PTPRK, FHOD3, RP11-541M12.3, OR5AZ1P, SH3GL2, RP11-221H10.1, TRIM60P13, RP11-206P5.2,
MYH10, RP11-21I4.3, SYTL5, ERRFI1, USP39, EFS, OR10Q1, KRTAP12-1, RP1-151B14.9, KLF5, STRA8, PLPP7, MYO3A, PTPRG, CALHM3, BORCS6, CNTNAP2, AFDN, OR7E83P, RP11-573C10.1, ASCL5, GLRA2, CYP11B1, RP4-800M22.1, CTD-2309H9.4
